Organism: Homo sapiens
Source: ChEA3 tissue library, retina
Content: genes co-expressed with the factor in samples of this tissue

Co-expressed genes (300):
RNFT2, LYPD5, RP11-515E23.1, SCN2B, RP11-1023L17.2, RPUSD3, RASEF, KCNC4, ANKRD34C, HMGB1P4, KCNA7, NQO2, PCBD2, SPDYE10, RP11-346I3.2, LINC00431, MTCO1P25, BX004987.1, DLGAP3, LYPD4, CYP17A1, DNAAF1, PPARGC1B, KCNJ6, BCL2L14,
MUC6, PIWIL1, LILRA2, RP11-157L3.11, FUT3, RILPL1, ABCC13, GOLGA6L6, CALB1, KASH5, GABRB2, RP11-848G14.5, OR2T7, MTO1, MTCO1P1, RP11-613M10.9, OR4C4P, VAV1, CTB-167G5.6, PADI4, LILRA5, GTF2IP13, RP11-390M11.1, AC027612.6, SAMD12,
TIGIT, RP11-481L19.3, PGM5P2, AC138517.6, CDC20B, LOXHD1, SNX15, FFAR2, S100A7A, IZUMO1, CCL22, SLC14A2, ITGAL, PRKAR1AP1, TRIM53AP, GDPGP1, ATP1A4, RGPD5, ZNF365, ZAN, INSL6, MX2, TRIM73, AL691477.1, CHMP1B2P,
NCKAP1L, FAM169BP, PDZD9, CCL28, MEI1, PLEKHD1, CRIPTO, HNRNPA1P23, MC2R, ANKRD18DP, SPATA17, SYTL1, ZBP1, CYP4F30P, UBE2D4, FAM3B, RP11-823P9.3, FAM228B, ASB18, VNN3P, CYP3A5, FAM194C, AC009299.4, AC008132.13, ACSF3,
TACR2, HSH2D, USP17L11, SLC19A3, STAB2, RAET1M, RP11-421K23.1, GRM7, NPAP1P2, RP11-809N15.3, NDUFA9, RP11-17M15.2, ABHD12B, SPDYE15, ZSWIM1, TMPRSS2, RP11-98J23.1, MTND5P11, CFAP92, METTL21EP, GALR1, ELAPOR1, DEFB108A, GPR82, IGFL2,
MTND5P12, TMEM236, ACSBG2, FAM120C, NOTO, GPR141, SH2D3A, LST1, TPM4P1, SNX18P3, RP11-147B8.4, SLC16A7, DAO, ZNF585B, HYAL4, WWOX, SDR9C7, NLRP8, HNRNPA1P76, CFAP74, SEC14L6, TMC2, PPP5D1P, ADGRE2, CCR4,
CLLU1, GRIN2C, CTXND1, AC092933.4, CORIN, REL, MUC4, CD1C, GIMAP1, TPH2, ERVW-1, RP11-12A20.7, UBOX5, PABIR3, PTAFR, ANKRD44, FAM182B, IGKV2D-28, KIF6, SLC13A5, SPIB, GSTT4, STK3, IL12RB1, MTATP6P31,
GCM1, CD180, POTEB, DGKB, LINC02898, TREML2, MECR, MTND4P23, PIK3C2G, GTF2IP12, PATE3, CD28, RP11-93M12.1, TRAPPC3L, MOGAT3, HTR3B, CSF2RA, PHACTR3, SCLY, IGHVII-28-2, ALG11, HHLA2, LY9, SCRG1, SNX27,
CHST6, IQCF1, KLK2, SLC25A48, STOML1, PNLIPRP1, RP4-771M4.2, TRPV3, RPL23AP66, MTRFR, PRSS27, TMPRSS12, RP5-859M6.1, ZSCAN5A, SHANK1, AL023806.1, CACNB4, CYLC2, L2HGDH, DNAJC5B, GTF2IP7, DNASE1L3, ZNF670-ZNF695, ART4, KCNMB1,
C2orf81, PLA2G2F, SIGLEC8, IKZF3, ITK, DNAH12, ADH4, ADGRE1, AC010287.1, DMP1, SCGB3A2, HMCN2, MUC12, PAEP, SLC28A2, MYCBPAP, RP11-153M7.3, WDPCP, BPIFA3, SLC22A11, SLC44A3-AS1, C5AR2, DNAI4, SCIMP, CFAP221,
CTC-258N23.3, RP11-566K19.12, PSPN, CDNF, HERC2P5, FBXL2, IL5RA, VPS13B, CCL5, FBXO40, RP11-452D2.2, CCL16, CYP4B1, HERC2P8, OR7E129P, AP4S1, CNNM2, GOLGA2P11, APOA2, TSLIG3C, MYO1F, TRIM72, RP11-512F24.1, TMEM213, SHISAL2A,
DENND2C, CFAP54, MGAT4C, MUC2, GOLGA6L2, SUCLG2P4, RNF125, CLEC3A, ANKRD13C-DT, PMM2, ADGRG4, RP11-504P24.3, AC073065.3, WFDC8, MTND5P19, CD6, GAGE1, OR7A10, LCN15, LECT2, WASF1P1, LILRA1, ADIPOQ, ACAP1, LPO

Transcription factor: ZNF746 (zinc finger protein 746)
